Squamous cell carcinoma
Homo sapiens, DisGeNET, all sources

UMLS: C0007137
Class: Neoplastic Process

Score 0.3 or more (125):
CDKN2A, ERCC2, FAS, HRAS, NOTCH1, TP53, XPC, EGFR, DDR2, WWOX, SLC45A2, AKT1, ATM, CCND1, BLM, CDH1, CTTN, ERCC3, FGFR1, GSTM1, HGF, IL6, CXCL8, KRAS, MET,
MMP9, MYC, NFE2L2, PIK3CA, MAPK1, PTGS2, RARB, SERPINB3, CCL2, SOX2, STAT3, STK11, TGFB1, TYMS, VEGFA, TP63, DOCK8, MIR205, BIRC5, MAPK3, XPA, ANXA1, PTCH1, ITGB1, NOTCH3,
SOD2, SFN, HSPB1, ITGA5, PTK2, ANXA2, AREG, CYP1B1, ERCC5, KRT10, KRT14, MAL, AQP3, CREBBP, CYP1A2, DDB2, GAPDH, GPX1, NOTCH2, NOTCH4, RAD52, ERCC4, HDAC1, HDAC2, IFNA2,
IVL, TERC, TSC2, APOBEC3B, SIRT3, LGR6, ANXA5, KLF5, MS4A1, CEBPA, CRYAB, ENO1, EP300, INPP5A, KRT1, KRT6B, LGALS7, LORICRIN, PGAM1, PTPN11, RASA1, TIAM1, TSC1, UMPS, SEM1,
NCOA3, PYCARD, PRTFDC1, KNSTRN, BCL2, CSNK2A1, CSNK2A2, CSNK2B, DSPP, HSPA8, MT1A, PPIA, PRKDC, PTGER1, SPRR1A, TPI1, UBA1, UBA7, VDAC2, HCAR3, RACK1, MRPL13, CARD18, AFAP1L2, HCAR2

Score 0.1 to 0.3 (179):
LTA4H, MMP1, BRCA2, TGFBR2, ING1, COL7A1, MC1R, SRC, XBP1, DCC, CIB1, CHEK2, FERMT1, GJB2, OCA2, ST6GAL1, TMC8, APOE, IL7, IRF4, LPP, MVD, POLH, TYR, LZTS1,
TMC6, NLRP1, EGFR-AS1, ALDH2, ALK, APC, BAX, BMI1, BRAF, CA9, CASP3, CAV1, RUNX3, CD44, CDK2, CDKN1A, CDKN1B, CDKN2B, CEACAM5, CTSC, CTNNB1, CYP1A1, CYP2E1, DAPK1, DKC1,
EGF, ERBB2, EZH2, FDPS, FHIT, FOXM1, FN1, MTOR, GSTP1, GSTT1, GTF2E2, HIF1A, HLA-DQA1, HLA-DQA2, HMGCR, IFI27, IFNG, IGFBP3, IL9, IL10, KIT, KRT5, KRT19, RPSA, LDLR,
LPA, SMAD4, MDM2, MGMT, MKI67, MLH1, MMP2, MMP3, MMP7, MMP13, MSH2, MT-CO2, MTHFR, MUC1, MVK, NFKB1, NME1, NTHL1, PCNA, PIK3CB, PIK3CD, PIK3CG, PLAU, PSMD7, PSMD9,
PTEN, PTHLH, PTPN2, RNF6, RPE65, S100A4, S100A7, S100A9, SERPINB4, CXCL12, SKP2, SLC2A1, SPP1, TERT, NKX2-1, TNF, TP73, TTF1, UVRAG, VEGFC, VIM, WRN, XRCC1, RNF113A, CXCR4,
DNAH11, TNFRSF10B, HERC2, ARHGEF2, RECQL4, SEC16A, RABEPK, LANCL1, YAP1, TOMM40, ZNRD2, SLCO1B1, PDPN, DCTN6, EBNA1BP2, CKAP4, RASSF1, RALY, SMG6, SASH1, SMUG1, SLC39A6, FOXP1, HPGDS, ANKRD11,
CD274, TMED7, DEF8, HEATR3, WRAP53, PSENEN, SLC12A9, PDXP, LRFN2, BACH2, SLC17A9, ABCG8, WNT10A, DTNBP1, AZIN2, SPATA33, FLACC1, MPLKIP, ARMH1, GADL1, TICAM2, GTF2H5, MIR21, MIR375, TMED7-TICAM2,
MTCO2P12, H3P23, H3P28, H3P10

Score below 0.1, mostly text-mined (2203):
BSG, NQO1, ERBB3, ERCC1, FGF3, FGFR3, HMOX1, IGF1, KDR, KRT17, LAMC2, ABCB1, S100A2, SDC1, TIMP1, VDR, HPSE, SIRT1, PDCD4, ARHGAP24, LOXL2, SMAD2, MMP14, POU5F1, PPARG,
AURKA, TIMP3, HMGA2, FOXP3, INTS2, CD109, COMMD3-BMI1, LOC110806263, BDNF, CTLA4, CYP2D6, DNMT1, TYMP, HSPG2, IGF1R, IGF2, IL1B, LGALS1, MCL1, STAT1, TLR4, TWIST1, RECK, PROM1, SQSTM1,
CLDN1, CADM1, FBXW7, MIB1, MIR146A, MIR200C, MIR31, MIR34A, POU5F1P3, POU5F1P4, ADH1B, AGER, ALDH1A1, CDH13, CDK4, CLDN7, CTNND1, DPYD, DSG3, ENO2, EPHB2, FASN, FUT1, IL2, LCN2,
EPCAM, MDK, PLG, MAPK8, MAP2K7, RAF1, ROS1, S100A8, SAI1, ADAM17, TGFA, THBD, THBS1, TIMP2, XRCC3, NAPSA, SCO2, TBC1D9, NUP62, KRT20, AKR1B10, HOTAIR, NAT2, BIRC2, BCL2L1,
BRCA1, CAT, CHUK, CLU, CLDN4, CRP, CSF2, CTSB, ACE, DEFB4A, DNMT3A, DNMT3B, EIF4E, ESR1, ETV4, FGF2, FOLR1, GABPA, GSK3B, GTF2H1, HMGB1, HTC2, IFNA1, IFNA13, IL1A,
IL17A, ITGAV, CD82, STMN1, LGALS9, LOX, MIF, MMP11, MRC1, ABCC1, NGFR, OGG1, SERPINE1, PIN1, PKM, PTGS1, RNASE3, S100A6, SLPI, SNAI1, ST14, TFRC, TLR3, WNT5A, SCLC1,
DEK, FOSL1, ARID1A, HSPB3, SOCS3, PDLIM7, ABCG2, KEAP1, KHDRBS1, DKK3, GAL, DCTN4, TLR9, MEG3, NANOG, PDCD1LG2, CD276, SLCO6A1, NUTM1, GSTK1, MIR155, MIR203A, ADAM10, AHR, APP,
CCNB1, CD34, CDC25B, CDH3, CHGA, MAPK14, CTAG1B, CCN2, CYLD, DSP, EGR1, EPO, ESR2, F2RL1, FGF4, FGFR2, FGFR4, FOS, GLI1, H2AX, HLA-A, HOXA1, HSPB2, ICAM1, IGF2R,
RBPJ, IL1RN, IL4, IL13, CXCL10, IRF6, ITGA3, KRT7, KRT13, LEP, LIF, TACSTD2, SMAD3, MCC, MCM7, MMP10, MMP12, PDGFRA, PLK1, RB1, SFRP1, SLC2A3, SNAI2, SOAT1, SOX9,
TNFRSF1B, HSP90B1, EZR, WT1, PAX8, NRP1, CCN4, SPHK1, SLC16A4, SLC16A3, KLF4, GDF15, HDAC9, ZEB2, MSLN, NDRG1, SUB1, EML4, RRM2B, PLCE1, TLR7, GDE1, DCUN1D1, OTUD4, TUG1,
CHFR, ACKR3, ZNF750, TET1, IL33, MTDH, SCGB3A1, DNAJB7, LTO1, HOXA11-AS, CTAG1A, MIR126, MIR145, MIR184, MIR99A, MIR1246, MICA, TMX2-CTNND1, NAT1, ADH1C, ADH7, ADRB2, ALOX12, APEX1, BIRC3,
FASLG, AR, AXL, BAG1, BMP2, BUB1B, CALR, CD80, CD40, CD68, CDC25A, CDH2, CDK6, CDX2, CISH, CKS1B, CCR7, CSF1, CSF3, CSHL1, CTSK, DAP, DCN, EDN1, EDNRB,
EFNB2, EPHA2, EPS8, ERBB4, F9, FOXO3, FLT1, FOLH1, FTH1P3, GATA3, GEM, GNA12, NR3C1, CXCL1, GSN, HIC1, HLA-C, HLA-DRB1, HOXA2, HSPA5, HSP90AA1, TNC, ID1, IL18, ITGB4,
JUN, KIF2A, KIF5B, KIR3DL1, KRT8, KRT18, LGALS3, MAGEA2, MCM2, MDM4, MMP8, MSH3, MSN, MST1, NUDT1, MUC4, NCAM1, NFKBIA, NNMT, NOS2, NPM1, PRDX1, SERPINB2, PAK1, PDCD1,
PKP1, PLAUR, PON1, PPARA, PRKCI, PROX1, RAC1, RAD21, RAP1A, RARA, RARRES2, RBL2, RELA, S100A1, S100B, TSPAN31, SATB1, SELE, SMARCA4, SMARCB1, SOX4, STAT5A, SULT1A1, SYP, SYT1,
TGFB2, TGM2, TGM3, THBS2, CRISP2, VHL, REEP5, KMT2D, FXR1, CDK2AP1, SLC7A5, USP9X, AXIN1, SOCS1, BECN1, ABCC3, TNFSF10, FADD, NR1I2, PER2, BCL10, MBD2, CLDN2, MTA1, EBAG9,
OSMR, PTTG1, CD163, CXCL14, CLOCK, ISG15, DLEC1, PIAS3, MRPL28, COPS5, IL24, WIF1, SEC14L2, TRIM29, SMPX, NIPBL, PRPF31, BBC3, RABGEF1, SETD2, NXT1, NANS, TERF2IP, SLC52A1, BRF2,
DEFB103B, CSMD1, GORASP1, MARCKSL1, WNK1, LIN28A, WLS, COL18A1, WNT5B, LOXL4, SPZ1, MUC16, PRSS55, MALAT1, MIR136, MIR141, MIR143, MIR18A, MIR200B, MIR221, MIR223, MIR27A, MIR29A, MIR29B1, MIR424,
MIR499A, ANXA8, CCAT1, H3P9, ABO, ACTB, ACTN4, ADAR, ADM, PARP1, JAG1, AGT, AKT2, ALCAM, AQP1, AQP5, RHOA, RHOC, ASCL1, ATF4, ATP2A3, BAD, BAK1, CEACAM1, BMP4,
BMP7, DST, TSPO, CAMP, CASP1, CASP8, CASP9, RUNX1, CCNE1, CCNG2, CD1A, CD4, CD36, CD40LG, CDK1, CDK7, CEBPB, CEBPD, CFTR, CEACAM3, CEACAM7, CHEK1, CLIC1, CMA1, CCR5,
CNTN1, COL11A1, MAP3K8, COX8A, CPOX, CRABP2, CRH, CRK, CSTA, CTNNA1, CTSL, CUX1, CYP2A6, CYP2A13, CYP2B6, CYP3A5, CYP26A1, DAG1, BRINP1, GADD45A, DEFB1, DMBT1, DMP1, DPAGT1, DSC3,
DSG1, HBEGF, DUSP1, DUSP6, DVL3, E2F1, E2F3, ECM1, EIF4G1, ELF3, ENG, EPAS1, EPHB4, EPOR, EREG, F2R, FABP5, PTK2B, FGF7, FGF9, VEGFD, FOXE1, MLANA, FRZB, FUT4,
GALR1, GGT1, GJA1, GPC3, GCLM, GLI2, GNAS, CXCR3, GPX4, GRN, GRP, PDIA3, GSTA4, GSTM3, MSH6, HCLS1, HDGF, HLA-DQB1, HLA-G, HMMR, FOXA1, HNRNPD, HNRNPK, HOXA@, HOXA5,
HOXA7, HOXA9, HOXC10, HES1, HSF1, HSPA4, HYAL1, IFN1@, IFNA17, IGFBP2, IL2RA, IL2RB, ILK, IDO1, ING2, INSM1, IRS1, ITGB6, JAK2, JUP, KISS1, KRT4, KRT6A, KRT16, L1CAM,
LDHB, LEPR, LGALS3BP, LIMS1, LMNA, LTA, CYP4F3, MARCKS, SMAD1, SMAD7, MAGEA3, CD46, ME1, KITLG, MPO, MRE11, MSI1, MTAP, MT-CO1, MUC5AC, NBN, NUCLEOLIN, NEDD9, NGF, NME2,
NRAS, NT5E, NTRK1, NTS, NTSR1, OSM, PEBP1, PAX1, PBX1, PCYT1A, PDGFRB, PECAM1, PFN2, PGF, SERPINB5, SERPINB13, PIGR, PIM1, PITX1, PLA2G4A, PLAGL1, PMS2, PRKCA, PRKCB, PRKCD,
EIF2AK2, KLK6, PSG2, PTBP1, TAS2R38, PTGIS, PTK6, PTMA, PTMAP4, PTPRJ, NECTIN1, MOK, RALGDS, RAP1B, RAP1GAP, RBP1, RET, RNASE1, RPS6, RRM1, SAFB, SCN1A, CCL5, CXCL11, SEMA3F,
SFRP2, SFRP5, SRSF3, SRSF5, SKIL, SLC16A1, SMARCA1, SMARCA2, HLTF, FSCN1, SP1, SPARC, SPINT1, SPRR3, SSR1, STAT2, STAT6, SYK, MAP3K7, TAFAZZIN, TCF3, TCF7L2, TCF21, TEAD4, TERF2,
TFAP2A, TFDP1, TGFBI, TGFBR1, THY1, TRAF6, TXNRD1, UBE2N, SUMO1, UCN, NR1H2, VTN, WNT1, WNT11, XRCC5, ZFX, ZNF35, ZNF189, USP7, AIMP2, TUSC3, CCDC6, ADAM12, MIA, CHAF1B,
NAA10, TKTL1, CDC7, CUL3, FOXN1, GEMIN2, IFITM1, LGR5, KHSRP, AKR1C3, IRS2, EIF3A, ADAM9, SOCS2, CFLAR, CCNA1, GPRC5A, SCAF11, AURKB, IL32, CNOT8, NHERF2, SLIT2, KL, COX5A,
GRAP2, AIM2, TBPL1, PTGES, KLK4, MDC1, KDM4A, KMT2B, RASSF2, FGF19, CHAF1A, CTDSPL, CDK2AP2, AKR1A1, AHSA1, POSTN, NPRL2, SPIN1, STIP1, RAB40B, MAPRE2, SPINK5, SOX30, ESM1, RPP14,
PTP4A3, PSIP1, PTENP1, POLI, KLRK1, TPX2, PHLPP2, FAM168A, MAU2, BRD4, SRRM2, FAM215A, AMACR, LDOC1, IL17RA, KLK5, BRMS1, RNF19A, LRIG1, POLDIP2, GNL3, GREM1, SIGLEC7, LYPD3, B3GAT1,
RBMS3, MCAT, LAMTOR2, TMPRSS11E, MCTS1, CNOT7, CRNN, DELEC1, IL22, GMNN, ZMYND10, MAGEC2, SIRT7, SIRT6, SF3B6, GPR87, RIPK4, DDIT4, MKS1, PINX1, ANO1, RMDN3, IMP3, AGK, PARD3,
MMP26, TMPRSS4, PNO1, S100A14, NDRG2, CCAR2, OVOL2, ARHGEF28, HHIP, PINK1, STK33, FSD1, TBL1XR1, GRHL2, TNKS2, VOPP1, FSD1L, ING5, ECRG4, HOPX, MAK16, ACCS, RIOX2, ZFAND4, PRRT2,
NACC1, TWIST2, CKS1BP7, S100A16, E2F7, ZNF582, CDCA2, PDIA3P1, CASC2, TINCR, MAGEA2B, H19, RSPO1, STING1, RTL1, SFTA2, LIN28B, LINC01194, MIRLET7B, MIR100, MIR137, MIR140, MIR149, MIR17, MIR182,
MIR186, MIR188, MIR195, MIR197, MIR200A, MIR222, MIR27B, MIR29B2, DEFB103A, MIR340, MIR433, MIR504, MIR483, MIR486-1, UCA1, PRB2, LGALS7B, NME1-NME2, MIR542, POTEF, KRT8P3, CCR2, MIR944, GAEC1, CD24,
TRAP, DEFB4B, MIR1290, MIR3651, LINC01133, LINC00958, CASC9, EPIST, H3P8, ABCA4, ACLY, ACTL6A, ACVR1, ACVR1B, ADA, ADAM8, PLIN2, ADH4, ADH5, GRK2, AP2A1, AGTR2, ALOX12B, ALOX15, AMBP,
ANGPT2, ANXA6, XIAP, APOB, KLK3, RHOB, RND3, ARHGDIA, RHOH, ARRB1, ARRB2, STS, ARSF, ART1, ASIP, ASNS, ATF3, ATP2A2, ALDH7A1, ATP7B, ATR, AZGP1, B2M, TNFRSF17, BCYRN1,
BFSP1, PRDM1, CXCR5, BNC1, BMP5, BMPR1A, BRDT, BTK, C1QBP, C5AR1, DDR1, CALCA, CALCR, CAMK2A, CAPN1, CAPN2, CAV2, CBL, CCND2, CCND3, CCNH, FLVCR2, CCT6A, CD1C, CD6,
CD28, TNFRSF8, CD33, SCARB1, CD47, CD74, CD151, CDA, CDC6, CDC25C, CDC42, CDKN1C, CDKN3, CDO1, CDSN, CENPF, CETN3, CFL1, CGB3, CHAD, CHI3L1, CHKA, CHKB, CHRM3, CHRNA1,
CHRNA3, CHRNA4, CKMT1B, AP2M1, CCR1, ACKR2, COL4A3, COL4A6, COL17A1, COMT, KLF6, CP, CLDN3, CR2, CRABP1, CREB1, ATF2, CSN2, CXADR, CYBA, CYP2C19, CYP2C8, CYP2J2, CYP24A1, CYP27B1,
DAB2, DGKA, DDC, AKR1C1, AKR1C2, DDX3X, DDX5, DECR1, DES, GSDME, DLX1, DLX3, DLX4, DPP4, ATN1, DSC2, DSG2, DVL1, E2F4, ECE1, EEF1B2P2, EEF1D, EFNA1, CELSR3, EIF4A1,
EIF4B, EIF4EBP1, EIF4G2, ELAVL1, EMD, MARK2, EMP1, EMP3, EMX2, ENPEP, EPHA1, EPHA8, EPHB3, EPHX1, ERG, ESRRA, ETFA, ETS1, ETS2, ETV1, MECOM, EVPL, FABP4, FANCA, FANCD2,
FANCF, FAT1, FBP1, FCER2, FCGR3A, FCGR3B, FGF12, FGF13, FKBP4, FKBP5, FOXC1, FOXC2, FOXO1, FLG, FLI1, FLII, FLT4, FOLR2, FOSB, FRA16D, FTH1, FUCA1, FUS, GAB1, GALC,
GALNT2, GALNT3, GAS6, GATA4, GBP2, GDF10, GFAP, GHRH, GHRHR, GJB5, GCLC, GLI3, GLS, GLRX, GPC1, GRK5, GRB10, RAPGEF1, GRIK2, GRIN2B, GSK3A, GSR, GSTA1, GSTM2, GZMB,
HABP2, HAL, HAS2, HBB, HDC, HGD, NRG1, HK1, HK2, HLA-B, HMGN2, HMGA1, NR4A1, ONECUT1, RBMXP1, HNRNPL, HNRNPU, HOXA10, HOXA11, HOXB5, HOXB7, HOXC6, HOXD9, HPGD, HRH1,
HSD17B1, HSPA9, HSP90AB1, HSPD1, HSPE1, IBSP, ICAM3, ID2, ID4, IDH1, IFI16, IFIT2, IFIT1, IFIT3, IFNA8, IFNGR2, IGFBP1, IGFBP5, IGFBP7, CCN1, IGSF1, IHH, IKBKB, IL3RA, IL5,
IL6R, IL6ST, IL7R, CXCR2, IL16, TNFRSF9, INHBA, INS, INSR, PDX1, IRF1, IRF3, IRF7, ITGA2, ITGA4, ITGA9, ITGAM, ITGAX, ITGB3, EIF6, ITPKA, JAG2, JUNB, JUND, ANOS1,
KCNH1, KCNH2, KIR2DS1, KIR3DL2, KRT9, KRT15, KRT81, LAG3, LAMB3, LASP1, LBR, LCK, LGALS8, LIG4, LIPA, LRP6, LSS, LTBP3, LTF, BCAM, LUM, MAD2L1, SMAD6, MAGEA1, MAGEA4,
MAGEA5P, MAGEA6, MAGEA12, MAP2, MCAM, MCM3, MCM4, MECP2, MAP3K5, RAB8A, MFGE8, MIA2, MGST1, CIITA, MICB, CXCL9, MAP3K11, MMP19, MSMB, MST1R, MT1M, MT1X, MT3, MT-ND2, MTNR1A,
MTR, MUC7, MUTYH, MXI1, MYCL, MYH9, MYO5A, NAB2, CEACAM6, NCK1, NDN, NDUFC2, DRG1, NEDD8, NELL1, NF1, NFATC3, NFIB, NHS, NID1, NKX3-1, NNAT, NMT1, NOP2, NPY,
NPR1, NTRK2, OAS2, OPA1, OPRM1, SLC67A1, ORM1, OTX1, OTX2, OVOL1, P2RX7, FURIN, PCSK6, PAEP, PAH, PAK2, PAX6, PCBP1, PCBP2, PDE3A, PDE3B, PDE4D, PDGFRL, PDYN, SERPINF1,
PER1, PFKFB3, PFN1, PGD, PHEX, SERPINE2, PIP, PKP2, PLAG1, PLAT, PLCD1, PLCG1, PLD2, PLEC, SERPINF2, PLXNA2, PMS1, PRRX1, POMC, POR, POU2F1, PPARD, PPL, PPP1CA, PRKAA1,
PRKAA2, PRKAB1, PKN2, MAPK6, MAPK7, MAPK9, MAP2K1, PRNP, PROS1, PRSS2, MASP1, KLK7, KLK10, PSEN1, PSMD2, PSMD4, PSMD10, PTAFR, PTGDR, PTGDS, PTK7, PTMS, PTPN6, PTPN13, PTPRD,
PVR, PXN, RAB2A, RAB6A, RAB27B, RAD17, RAD51, RALA, RARG, RARRES1, PLAAT4, RBBP6, RBL1, RBP2, OPN1LW, REG1A, REG1B, REST, RFC2, TRIM27, RNASEL, RNF2, BRD2, ROCK1, RORA,
RPS6KA1, RPS6KA2, RPS6KA3, RPS6KB1, RPS12, RRAS, RRM2, RXRA, RXRG, S100A11, SAT1, SCNN1G, SCT, CCL1, CCL3, CCL4, CCL7, CCL8, CCL17, CCL18, CCL21, CXCL5, CX3CL1, SDC2, SELP,
SET, SFRP4, SRSF1, SFTPD, SGK1, SHBG, SHH, SHMT1, SIAH1, ST3GAL4, PMEL, STIL, SIPA1, SKI, SKP1, SLC4A3, SLC1A5, SLC2A2, SLC2A4, SLC5A1, SLC5A5, SLC6A4, SLC6A8, SLC12A2, SLC12A3,
SLC19A1, SLC22A1, SLC22A3, SLIT3, SNAP25, SNCG, SOD1, SOS2, SOX1, SOX10, SP2, SPAM1, SPINK1, SRPK1, TRIM21, SST, SSTR1, ST13, STAT5B, STC1, STIM1, SUOX, TBXT, TACR3, TAGLN,
TALDO1, TBX1, ZEB1, GCFC2, TCF19, TCP1, PRDX2, TEP1, TFAM, TFF1, TG, TGFBR3, TGM1, TK1, ICAM5, TLE1, TLN1, SEC62, TLR1, TLR2, NR2E1, CLDN5, TNFRSF1A, TOP2A, TP53BP2,
TPD52L2, TPM1, TPM2, TPM4, TPP2, NR2C2, TRAF1, TRAF3, TRG-CCC1-1, TRG-GCC2-6, TRPC6, TRPM2, TTR, TYRP1, U2AF1, UBE2D3, UBE3A, UCHL1, UCP1, UCP3, SCGB1A1, UNG, UPK2, USF2, VAV2,
VCAM1, VCP, VIL1, VIPR1, VIS1, TRPV1, VRK1, VSNL1, WNT7B, WNT10B, XBP1P1, XK, XPO1, XRCC2, YWHAZ, ZIC2, MZF1, PCGF2, ZNF185, PRDM2, PTP4A1, SEMA3B, ST8SIA4, LAP, TFEB,
TFPI2, ARHGEF5, PSCA, LHX3, RASSF7, ANP32A, DVL1P1, PUDP, H4C9, BAP1, FZD4, H4C1, H4C4, H4C6, H4C12, H4C11, H4C3, H4C8, H4C2, H4C5, H4C13, H4C14, SOX14, ANXA9, SNHG3,
LTBP4, NR0B2, CUL2, CUL1, ATRN, IRS4, PPFIA1, MMP23B, MMP23A, API5, LMO4, CGGBP1, BHLHE40, PRKRA, KLF7, PLPP2, NCOA1, PDE5A, DYNLL1, HYAL2, SNX3, URI1, EED, CTNNAL1, GPAA1,
RIPK1, TNFSF13, TNFSF9, ADAM15, RAB11A, RIPK2, TNFRSF11A, TNFRSF10A, GGH, AKAP4, LDB1, WASF1, CDK5R2, MGAM, RPS6KA4, F2RL3, SPAG9, RPL14, PSTPIP1, SART1, LATS1, ATP6V0D1, EXO1, COX7A2L, BUB3,
ZMYM4, NOLC1, RPS6KA5, ADGRG1, GPR55, TRIP10, TCEAL1, LONP1, KIF3B, TGFBRAP1, HAND2, ATG5, ROCK2, PMPCB, BAG3, CHD1L, BCAR1, KIF20B, AKAP12, CLCA2, FEZ1, IKBKE, PDE4DIP, SETD1A, SLK,
PCLAF, EIF4A3, IST1, TRIM14, ELMO1, GAB2, LRIG2, TLK1, POM121, RHOBTB1, MRC2, KIF14, HS3ST2, NR1H4, FGFBP1, AKT3, HDAC6, TOM1L1, ABCB6, DNM1L, PDCD7, ARPC1B, TSPAN1, NAMPT, G3BP1,
DHRS9, ALYREF, PSME3, PRG4, TRIB1, SPRY2, STAG1, APC2, PAK4, DLEU1, CNPY2, IRF9, TUBB3, ANAPC10, CPQ, PRMT5, CFDP1, FAM3C, VAV3, GPNMB, CLEC10A, FST, CAP1, SEMA4D, SEMA3C,
CIB2, KAT5, ANP32B, ARL6IP5, HTATIP2, CXCL13, SLU7, CCT4, IFITM2, CDC42EP3, PDLIM5, IGF2BP3, CELF1, CTCF, TNFSF13B, EBP, USP39, AP4B1, CHL1, NES, KDM5B, PLK2, SEPTIN9, CCL27, ADAM28,
HCP5, SMR3B, DHRS4, BRD8, PRDX3, MLLT11, KCNQ1OT1, METAP2, VAX1, RIPK3, OGFR, UBE2C, WDR5, CIT, HHLA2, CORO1A, FSTL1, TREX2, PADI2, FILIP1L, PHB2, TUSC2, MGLL, RRAS2, SBNO2,
MMRN1, MAPRE1, RAB3GAP1, SIRT2, SHANK2, DKK1, TRIM32, NT5C2, NINL, PLCH1, KDM1A, SMG1, MYCBP2, KDM4C, PEG10, KDM6B, EPB41L3, RGL1, ATG4B, PHLPP1, SATB2, USP22, SYNE1, ARHGEF12, SIRT5,
SIRT4, TNFRSF13B, SUZ12, CABIN1, PRAME, TSPAN15, LPAR3, PHLDA3, QPCT, RCHY1, POT1, ZDHHC5, CLIC4, WWTR1, EGFL6, SNED1, DCAF4, SZRD1, NOC2L, SENP3, PHGDH, NUPR1, LATS2, MYEOV, FETUB,
DNAJC2, NOX1, LAT, PELP1, NSG1, KCNMB3, KCNH5, IL37, RBMX, BHLHE22, TMEM97, SGSM3, DLL1, NOB1, HIPK2, DROSHA, FHOD1, BRD7, RACGAP1, IL19, SERTAD1, NOP53, SH3KBP1, CTAG2, STOML2,
GEMIN4, F11R, STMN3, NDUFA13, RMDN1, ANGPTL4, ING4, LINC00328, ZNF639, NUSAP1, GOLM1, DACT1, ZBTB7A, VCX3A, GTSE1, MTFP1, RAB14, ACKR4, PTRH2, GINS2, NLK, RAB23, CMPK1, RSF1, IL17D,
LRP1B, FXYD5, FGFRL1, CLDN22, WNT4, RETREG1, CCHCR1, UGT1A10, UGT1A7, EGLN1, UGT1A9, DDX56, UGT1A1, SLC35F2, FEV, LY6K, FBLIM1, TET2, TRIT1, SYTL2, TENT5C, NSUN2, CYP2W1, TESC, ATG16L1,
AKIRIN2, SBNO1, ZNF654, LIN7C, LGR4, PIDD1, SAGE1, CHRNA9, DDX60, SYBU, NLRP2, HIF1AN, NSUN5, ZNF415, BDP1, PAG1, BEX1, HDAC8, GSDMB, NKRF, SULF2, SLC25A40, MYDGF, PCDHGB6, BEX4,
CYP26B1, DIABLO, GPR137, RAD18, TCIM, ANKS1B, PAK6, MEPE, OTUD7B, CCNL1, TBX20, PCBP4, GOPC, CD248, RTN4, ZMIZ1, AICDA, SCYL1, ZNF398, CIP2A, ANKRD36B, ZNF410, NGB, PRM3, ACE2,
EXOC4, HPSE2, GAS5, PERP, VSIR, IFIH1, PDF, CARD9, SEMA4A, ROBO3, RHBDF1, SOX17, NSD1, ZMAT3, DCLRE1C, SMURF2, CENPH, RAPH1, RTN4R, LYNX1, AUNIP, GGCT, TRPM8, WDR77, MAPKAP1,
IRX1, HMGN5, CDC73, SLC52A2, MCPH1, RHBDF2, NEIL1, VTCN1, KDM8, TMC5, RABEP2, DENND2D, NAA25, CEBPA-DT, CTC1, OPA3, ALPK1, CLPTM1L, SGPP1, NECTIN4, VANGL1, SOX7, SESN2, TMPRSS13, PPP1R1B,
ANTXR1, MINDY4, TCHP, COXFA4L3, MAML2, SYVN1, KISS1R, SPINK7, KDM2B, ZNF577, HAVCR2, UBASH3B, WNT3A, LMLN, N4BP2L1, CREB3L1, NDUFAF2, ZNF300, DMKN, LEMD1, SFXN1, FOXQ1, CYTOR, IL17F, PHF21B,
SLC52A3, DBA2, UCN3, SLC2A13, NLRP3, FOXP4, CMTM5, ANIB1, GRDX, MRGPRX3, MRGPRX4, OLFM3, ANTXR2, MMP21, CYP2R1, H4C16, CMTM3, SLC43A2, CYB5D2, KRT40, TMIGD2, TCHHL1, BHLHE23, CMPK2, OSR1,
TMEM182, TMEM207, GPR151, NCOA7, GATA5, CTCFL, ROMO1, SIRPA, CFAP251, PWAR1, LINC00662, GLIS1, GPBAR1, RMDN2, ASPRV1, UPP2, NIPAL1, FEZF1-AS1, SPAAR, MAGEB6, SLC5A8, GBP6, TMPRSS6, OXER1, DACT2,
KCNG3, MLKL, CRTC2, APOBEC3A, CT83, SENP5, CCNY, LOC220729, GPRC6A, SLC17A8, IL27, ZNF396, NEIL2, STXBP4, EBF3, CERS6, SFTA3, LCORL, MRGPRX1, COPD, NEAT1, HNF1A-AS1, PGP, LYPD5, KLK9,
STPG4, SLC9A9, MROCKI, CAGE1, SCARA5, TRIM59, CELIAC2, S100A7A, KCNK18, APRG1, TMPRSS11A, EVX2, MACC1, SOX2-OT, LINC01193, ZACN, NCR3LG1, LINC01116, KCP, ZNF662, MUC21, SMIM10L2A, LIAT1, LINC00668, AMTN,
CASC15, CRIP3, MIRLET7C, MIRLET7D, MIR125A, MIR125B1, MIR127, MIR134, MIR150, MIR152, MIR15A, MIR16-2, MIR183, MIR185, MIR187, MIR191, MIR196A1, MIR196A2, MIR19A, MIR20A, MIR204, MIR214, MIR216A, MIR217, MIR22,
MIR224, MIR23A, MIR23B, MIR26B, MIR296, MIR299, MIR30D, MIR30E, MIR32, MIR34C, MIR93, MIR98, LINC01191, VN1R17P, ZFAS1, GPR166P, MIR342, MIR374A, MIR196B, MIR361, MIR377, MIR378A, MIR382, MIR425, SPRN,
CKMT1A, MIR31HG, MIR448, H4C15, MIR362, MIR412, MIR410, MIR485, MIR490, MIR146B, MIR492, MIR494, MIR495, MIR524, MIR519D, HAS2-AS1, SNORA41, SMIM10L2B, H3P16, SFTPA1, GGTLC5P, SNHG20, MIR545, MIR421, MIR576,
MIR590, MIR610, MIR625, MIR626, MIR92B, MIR654, MIR655, MIR661, MIR662, MUC5B, GGTLC3, GGT2P, OIP5-AS1, SFTPA2, GGTLC4P, MIR769, HPP1, CDKN2B-AS1, MIR300, MIR543, MIR889, MIR297, WWTR1-AS1, ZNF667-AS1, TRV-CAC2-1,
MIR1205, MIR1258, MIR1294, MIR664A, PCNA-AS1, ZEB2-AS1, BCC2, H3P41, MIR4261, MIR3662, LINC01503, LINC01234, THORLNC, PRKG1-AS1, MINCR, SOX21-AS1, KLRC4-KLRK1, MIR5100, FALEC, CCAT2, FOXCUT, IRAIN, LACAT1, LINC01614, CERNA3,
MDC1-AS1, SIRT1-AS, H3P47
